# tracheomalacia

Organism: Homo sapiens
Source: Rat Genome Database disease ontology annotations
Evidence codes: IAGP association of genotype and phenotype

A tracheal disease characterized by flaccidity of the tracheal support cartilage.

Genes annotated directly (17):
- AMER1 (APC membrane recruitment protein 1): IAGP from ClinVar PMID:25741868
- ARID1B (AT-rich interaction domain 1B): IAGP from ClinVar PMID:25674384
- CCND2 (cyclin D2): IAGP from ClinVar PMID:25741868
- CHD7 (chromodomain helicase DNA binding protein 7): IAGP from ClinVar PMID:16763960
- GNAS (GNAS complex locus): IAGP from ClinVar PMID:11600516
- KIF7 (kinesin family member 7): IAGP from ClinVar PMID:16199547
- KLHL17 (kelch like family member 17): IAGP from ClinVar PMID:32641753
- LINS1 (lines homolog 1): IAGP from ClinVar PMID:28492532
- NPR2 (natriuretic peptide receptor 2): IAGP from ClinVar
- NSD1 (nuclear receptor binding SET domain protein 1): IAGP from ClinVar
- OPHN1 (oligophrenin 1): IAGP from ClinVar
- SLC2A10 (solute carrier family 2 member 10): IAGP from ClinVar PMID:16550171; IAGP from ClinVar PMID:17935213
- SYVN1 (synoviolin 1): IAGP from ClinVar PMID:25741868
- TAF1 (TATA-box binding protein associated factor 1): IAGP from ClinVar PMID:25741868
- TPM3 (tropomyosin 3): IAGP from ClinVar PMID:25741868
- WWOX (WW domain containing oxidoreductase): IAGP from ClinVar PMID:16199547
- ZFX (zinc finger protein X-linked): IAGP from ClinVar PMID:25741868

Identifier: DOID:0060313
Synonyms: Chondromalacia of Trachea; Congenital Tracheomalacia; Trachea Chondromalacia; Trachea Chondromalacias; Tracheomalacias; Type 1 tracheomalacia
Parent terms: is a Tracheobronchomalacia
